# PRC1 complex

Organism: Xenopus laevis
Source: Gene Ontology annotations
Aspect: cellular component
Evidence codes: IEA electronic annotation; ISS sequence or structural similarity

A multiprotein complex that mediates monoubiquitination of lysine residues of histone H2A (lysine-118 in Drosophila or lysine-119 in mammals). The complex is required for stable long-term maintenance of transcriptionally repressed states and is involved in chromatin remodeling.

Genes annotated directly (3):
- phc2.L (polyhomeotic homolog 2 L homeolog): part of, ISS
- ring1.L (ring finger protein 1 L homeolog): part of, ISS; IEA
- ring1.S (ring finger protein 1 S homeolog): part of, ISS; IEA

Genes annotated directly: part of, IEA (4):
cbx7.L, cbx7.S, cbx2.S, cbx2.L

Identifier: GO:0035102
Synonyms: Polycomb repressive complex 1
Parent terms: is a nuclear ubiquitin ligase complex; is a PcG protein complex
